microRNA set: Peak1
Species: Mus musculus
Database: miEAA, NPInter mature

microRNAs (6):
mmu-miR-92a-3p, mmu-miR-32-5p, mmu-miR-367-3p, mmu-miR-25-3p, mmu-miR-92b-3p, mmu-miR-363-3p
